Organism: Mus musculus
Source: miEAA, miRTarBase mature

microRNAs (6):
- mmu-let-7b-5p
- mmu-miR-136-5p
- mmu-miR-15a-5p
- mmu-miR-24-3p
- mmu-miR-340-5p
- mmu-miR-758-3p

microRNA set: Zfp664
